Organism: Homo sapiens
Source: CellMarker 2.0
Tissue: Stomach
Condition: Gastric Cancer

Marker genes (21):
- CAV1 (caveolin 1): experiment (PMID 32060101, 35087207)
- COL14A1 (collagen type XIV alpha 1 chain): experiment (PMID 32060101)
- COL1A1 (collagen type I alpha 1 chain): experiment (PMID 32060101, 34745098)
- COL1A2 (collagen type I alpha 2 chain): experiment (PMID 31067475, 34745098)
- COL3A1 (collagen type III alpha 1 chain): experiment (PMID 31067475)
- COL6A1 (collagen type VI alpha 1 chain): experiment (PMID 31067475)
- CXCL1 (C-X-C motif chemokine ligand 1): experiment (PMID 35087207)
- CXCL12 (C-X-C motif chemokine ligand 12): experiment (PMID 35087207)
- CXCL14 (C-X-C motif chemokine ligand 14): experiment (PMID 34745098)
- CXCL2 (C-X-C motif chemokine ligand 2): experiment (PMID 35087207)
- DCN (decorin): experiment (PMID 31067475, 32060101, 34745098, 34976204)
- FAP (fibroblast activation protein alpha): experiment (PMID 31067475)
- FN1 (fibronectin 1): experiment (PMID 35087207)
- IL6 (interleukin 6): experiment (PMID 35087207)
- LUM (lumican): experiment (PMID 32060101, 34745098)
- MMP2 (matrix metallopeptidase 2): experiment (PMID 35087207)
- MYL9 (myosin light chain 9): experiment (PMID 35087207)
- PDGFRA (platelet derived growth factor receptor alpha): experiment (PMID 35087207)
- PDPN (podoplanin): experiment (PMID 31067475, 34745098)
- SFRP2 (secreted frizzled related protein 2): experiment (PMID 35087207)
- THY1 (Thy-1 cell surface antigen): experiment (PMID 32060101)

Cell type: Fibroblast, Stomach, Gastric Cancer
Cell Ontology: CL:0000057
Papers: Single-Cell Genomic Characterization Reveals the Cellular Reprogramming of the Gastric Tumor Microenvironment. Clinical cancer research : an official journal of the American Association for 2020 (PMID 32060101) | Dissecting the Single-Cell Transcriptome Network Underlying Gastric Premalignant Lesions and Early Gastric Cancer. Cell reports 2019 (PMID 31067475) | A Dynamic Transcriptome Map of Different Tissue Microenvironment Cells Identified During Gastric Cancer Development Using Single-Cell RNA Sequencing. Frontiers in immunology 2021 (PMID 34745098) | Single-cell RNA sequencing reveals a pro-invasive cancer-associated fibroblast subgroup associated with poor clinical outcomes in patients with gastric cancer. Theranostics 2022 (PMID 34976204) | Single-cell analysis of gastric pre-cancerous and cancer lesions reveals cell lineage diversity and intratumoral heterogeneity. NPJ precision oncology 2022 (PMID 35087207)
